# mRNA pseudouridine synthesis

Organism: Homo sapiens
Source: Harmonizome dataset GO Biological Process Annotations 2023
Set type: biological process
Association: gene-biological process associations from curated gene annotations
Measurement: association by literature curation

The intramolecular conversion of uridine to pseudouridine in an mRNA molecule. (Gene Ontology, GO_1990481)

Genes (9):
DKC1, PUS1, PUS3, PUS7, PUS7L, RPUSD2, RPUSD4, TRUB1, TRUB2

Link: http://amigo.geneontology.org/amigo/term/GO_1990481
